Organism: Bos taurus
Source: Gene Ontology annotations
Aspect: molecular function
Evidence codes: IEA electronic annotation; ISS sequence or structural similarity

Genes annotated directly (2):
- ACVR1 (activin A receptor type 1): enables, IEA; ISS
- ACVR2A (activin A receptor type 2A): enables, IEA; ISS

Genes annotated directly: enables, IEA (11):
TGFBR2, BMPR2, BMPR1A, ACVR2B, ACVRL1, TGFBR1, ACVR1B, LY6G6E, BMPR1B, ACVR1C, AMHR2

Further genes annotated to more specific terms (2):
- SOSTDC1 (sclerostin domain containing 1)
- TGFBR3 (transforming growth factor beta receptor 3)

GO term: transmembrane receptor protein serine/threonine kinase activity
Combining with a signal and transmitting the signal from one side of the membrane to the other to initiate a change in cell activity by catalysis of the reaction: ATP protein serine = ADP + protein serine phosphate, and ATP + protein threonine = ADP + protein threonine phosphate.
Identifier: GO:0004675
Parent terms: is a protein serine/threonine kinase activity; is a transmembrane receptor protein kinase activity
Child terms with annotated genes: transforming growth factor beta receptor activity (9); activin receptor activity (8); BMP receptor activity (5)
